Organism: Homo sapiens
Source: ChEA3 tissue library, liver
Content: genes co-expressed with the factor in samples of this tissue

Co-expressed genes (300):
JUNB, TAGAP, IER2, PPP1R15A, DUSP2, DUSP1, NFKBIA, ZFP36, PIK3CD, JUN, ACAP1, CCL3, LCP2, FGR, ARHGAP45, CCDC88B, PSTPIP1, FGD3, PTGER4, LINGO3, PIK3R5, ARHGAP9, IER5, TMC8, ALOX5AP,
LAT2, RASAL3, CARMIL2, IRF8, AOAH, CSRNP1, FOS, RGS1, MYO1F, NLRC3, FOSB, ADGRE5, KLRB1, TOMM20P2, SASH3, MATK, EOMES, CD3E, CD160, SH2D3C, FTH1P22, PTPN22, STK10, PLEKHO2, RASSF5,
IL16, CD69, SLA, SIPA1, SLC4A10, TRBJ1-3, PITPNC1, NR4A1, LAX1, DNAJB1, CYTIP, KLF6, CORO7, PTPRC, MYBL1, COLQ, GZMK, CCL3L3, MOB3A, ADGRG3, KRT73, LSP1, PYHIN1, TRBJ1-4, RHOH,
PARVG, GPR15, LY9, PTGDR, LCK, STK17A, IL2RB, GFI1, BTG2, FCMR, ARHGAP30, CCL4, TRGV9, GIMAP6, PRKCH, TNFAIP3, RCSD1, IKZF3, RP11-452K12.6, TOX, TRBJ1-5, TRBJ1-1, CXCR6, RP11-23J18.1, PDE4B,
RP4-738P11.4, CTD-2320J21.1, KLRF1, STK17B, RP11-1094M14.7, FASLG, CD244, GPR171, TRBC1, RAC2, TRBJ1-6, RASGRP1, KLRK1, RP4-742C19.12, TNF, TIGIT, TRBJ1-2, TRGJP2, THEMIS2, XCL1, DENND2D, SIGLEC7, CD96, ZFP36L2, CYTH4,
IFNL1, LPXN, S1PR4, GPR68, SLAMF7, KLRC1, RCBTB2, BTBD6P1, SIGLEC17P, CCL4L2, PVRIG, DEF6, GZMOP, SLAMF6, GRK2, TBC1D10C, CORO1A, SAMD3, CTC-550B14.10, RGS2, TMIGD2, SEPTIN1, BTG1, GIMAP1-GIMAP5, ADAM8,
SYK, ARID5A, TRGV7, PARP8, IL23R, PIM2, TRAJ44, TRBJ2-3, TRDJ1, CARD17P, CXCR4, PTPRCAP, TRDJ4, NFKBIZ, TRGV10, ARHGEF1, IL12RB2, TRAF3IP3, TRBJ2-4, RP11-277P12.6, TNFRSF1B, INPP5D, RP11-167N4.4, IGHV1OR15-1, RP11-294C11.4,
TRGV8, SYTL3, SRSF7, GMIP, HSPA6, RPL29P29, HNRNPA1P70, HSPA1B, TRAJ48, TRGJP1, SPRY2, TRBVA, VAV1, IFNG, UBASH3A, CD300A, STAT4, TRGC2, INPP4A, APOBEC3G, FYN, ICAM3, XCL2, CD83, TRDC,
JUND, MYLIP, SH2D1A, RNF166, TCIRG1, ID2, HMGB3P32, TRBJ2-2P, RASSF1, LCP1, SH2D1B, NCR1, FMNL1, IPCEF1, DOK2, AC013264.1, RASA2, IRF1, HCLS1, CYRIB, H3-3B, ITGB2, PTPN4, RPL38P4, TRAJ49,
CD2, TRGC1, BCORP1, CDK5R1, RP11-705C15.2, RUNX2, GRK6, TNFSF8, DOCK2, KLRD1, CD247, DDX5, TXK, BET1P1, ETS1, IL10RA, AC004824.1, AC004824.2, IKZF1, GZMA, ABI3, CMC1, SRSF5, GPR132, YPEL1,
ITK, MAP3K8, CHMP1B, RP11-848P1.7, FSD1, ITGAM, PTPN6, PLEK, ITGAL, CLEC2B, PWWP2AP1, GPR174, CD53, ARAP2, PPP1R16B, GIMAP1, MAP4K1, RP11-1252D15.1, PTPN7, TRPM2, IL27RA, PREX1, SLFN12L, PTGER2, NCR3,
RP11-95M15.2, TYROBP, GIMAP7, RPL21P38, RP11-402J7.2, ST8SIA4, KLRC3, TRBVB, JAKMIP1, SNX20, TAMALIN, PIK3CG, MCTP2, KLRG1, CST7, HSH2D, ADRB2, RUNX3, EMB, PNRC1, ZC3H12A, TMEM247, SCML4, NR4A3, ZBP1

Transcription factor: NR4A2 (nuclear receptor subfamily 4 group A member 2)
